Organism: Drosophila melanogaster
Source: Gene Ontology annotations
Aspect: biological process
Evidence codes: IC inferred by curator; IGI genetic interaction; IMP mutant phenotype

Genes annotated directly (3):
- garz (gartenzwerg): involved in, IMP PMID:22349697
- Arf1 (ADP ribosylation factor 1): involved in, IGI with garz PMID:22349697
- Sec71 (Secretory 71): involved in, IC PMID:28420712

GO term: ARF protein signal transduction
An intracellular signaling cassette in which a small monomeric GTPase of the ARF subfamily relays a signal.
Identifier: GO:0032011
Parent terms: is a small GTPase-mediated signal transduction
